Niemann-Pick disease type C, severe early infantile neurologic onset
Homo sapiens, Orphanet rare diseases and associated genes

Identifier: ORPHA:216975
Parent terms: is a Niemann-Pick disease type C

Associated genes (2):
- NPC1 (NPC intracellular cholesterol transporter 1): disease-causing germline mutation(s), PMID:20301473
- NPC2 (NPC intracellular cholesterol transporter 2): disease-causing germline mutation(s), PMID:20301473
